# eye morphogenesis

Organism: Mus musculus
Source: Gene Ontology annotations
Aspect: biological process
Evidence codes: IEA electronic annotation; IMP mutant phenotype; ISO sequence orthology

The process in which the anatomical structures of the eye are generated and organized.

Genes annotated directly (6):
- Col5a1 (collagen, type V, alpha 1): involved in, IEA; ISO
- Col5a2 (collagen, type V, alpha 2): involved in, IEA; ISO
- Dll1 (delta like canonical Notch ligand 1): involved in, IEA
- Gas1 (growth arrest specific 1): acts upstream of or within, IMP PMID:11456441
- Nipbl (NIPBL cohesin loading factor): involved in, IEA; ISO
- Stau2 (staufen double-stranded RNA binding protein 2): involved in, ISO; IEA

Further genes annotated to more specific terms (185):
Irx5, Nf1, Large1, Sox4, Crb1, Notch2, Flt1, Samd7, Gngt1, Hipk2, Ihh, Bbs10, Gnat1, Lrp6, Ndp, Arid1a, Irx6, Lctl, Tbc1d20, Stra6, Ttc8, Mfn2, Mfap5, Cnga3, Rarb,
Dio3, Sp3, Calb1, Cited2, Vax2, Vegfa, Vsx1, Pitx2, Epha2, Cryaa, Ptf1a, Atp8a2, Sox2, Cdon, Pdgfb, Zhx2, Prox2, Sox8, Prkci, Tfap2a, Jag1, Mir124a-2, Scrib, Trpm1, Ptn,
Tfap2b, Gdf11, Ccdc66, Fbn2, Zeb1, Fat3, Ikzf1, Ptprm, Bmp4, Thy1, Meis1, Shroom2, Bax, Mir124a-1, Efemp1, Sdk1, Cabp4, Kdm2b, Kdr, Prom1, Olfm3, Rho, Mfap2, Gli3, Ski,
Slc4a7, Rdh13, Sox1, Vsx2, Foxe3, Mir182, Otx2, Crygb, Tbx2, Aldh1a1, Sox9, Ppp2r3a, Casz1, Sdk2, Prox1, Aldh1a3, Hcn1, Pax2, Mfsd2a, Rpe65, Ephb2, Fasl, Yy1, Tspan12, Phactr4,
Bmp7, Samd11, Rs1, Pitx3, Fgfr3, Twist1, Hif1a, Mllt11, Mir23a, Ctnnb1, Bbs4, Ring1, Dzank1, Bak1, Grk1, Mfrp, Cfh, Adamts9, Col8a2, Col8a1, Gnat2, Crb2, Pou2f1, Bhlhe22, Fbn1,
Stat3, Lhx1, Impg2, Sox11, Rarg, Ephb1, Fat1, Tdrd7, Arl6, Sox12, Hmgn1, Foxl2, Tulp1, Sp1, Hipk1, Cep290, Tsku, Rorb, Mir96, Ift122, Dscam, Lrp5, Bhlhe23, Fjx1, Slc1a1,
Atf4, Grcc10, Rpgrip1, Frs2, Abi2, Nrl, Bcar3, Nectin1, Naglu, Rbp4, Aqp1, Rom1, Foxf2, Aqp5, Th, Megf11, Nr2e3, Man2a1, Fzd5, Rp1, Agtpbp1, Ntrk2, Fscn2, Rpgr, Nectin3,
Tenm3, Foxn4, Mir183, Vhl, Prdm1, Ahi1, Alms1, Six3, Pde6c, Pax6

Identifier: GO:0048592
Parent terms: is a sensory organ morphogenesis; part of eye development
Child terms with annotated genes: eye photoreceptor cell differentiation (63); retinal cell programmed cell death (3); embryonic eye morphogenesis (37); post-embryonic eye morphogenesis (10); camera-type eye morphogenesis (161)
